Organism: Sus scrofa
Source: Gene Ontology annotations
Aspect: molecular function
Evidence codes: IEA electronic annotation

Genes annotated directly (1):
- CLEC3B: enables, IEA

GO term: kringle domain binding
Binding to a kringle domain. Kringle domains are protein domains that fold into large loops stabilized by 3 disulfide linkages, and are important in protein-protein interactions with blood coagulation factors.
Identifier: GO:0036143
Parent terms: is a protein domain specific binding
